KMH2
Homo sapiens, Harmonizome dataset CCLE Cell Line Gene CNV Profiles

Human Hodgkin lymphoma cell line, established from the pleural effusion of a 37-year-old man with Hodgkin lymphoma (mixed cellularity progressing to lymphocyte depletion; stage IV at relapse) in 1974. (BRENDA Tissue and Enzyme Source Ontology, BTO_0004972)

Set type: cell line
Association: gene-cell line associations by copy number variation of gene across cell lines
Measurement: copy number variation by microarray

High copy number (965):
QRFPR, WAPL, MIR1972-1, MIR1972-2, PDXDC2P-NPIPB14P, LINC01002, GRID1, PGA3, TBX3, HMX2, BUB3, HMX3, NKX1-2, OAT, GALNT5, GRB14, SNORA70F, BBS12, IL21, CETN4P, PAPOLG, PGA4, TMEM18, LINC01115, ALKAL2,
ACP1, SH3YL1, CHST15, FAM53B, EEF1AKMT2, ZRANB1, MIR4296, CTBP2, PDXDC1, LINC01304, MYT1L-AS1, REL-DT, REL, GUCD1, EXOC2, PGA5, DUOXA2, DUOX1, DUOXA1, LHPP, SRGN, CPXM2, GPR26, PTPRC, C10orf88,
LOC399815, FAM24B, CUZD1, FAM24B-CUZD1, DMBT1L1, FAM24A, ZNF19, CHST4, ALLC, COLEC11, RPS7, TRAPPC12, RNASEH1-DT, RNASEH1, ADI1, MARVELD3, CMTR2, TAT, ZNF821, ATXN1L, IST1, SNORA70D, PHLPP2, PKD1L3, DHODH,
SNORD71, PMFBP1, ZNF23, AP1G1, CALB2, HNRNPLL, SUDS3, PXDN, MIR4472-2, WSB2, PEBP1, RFC5, VSIG10, RNF34, ANAPC5, COBLL1, MIR620, TMEM233, BCL11A, PSTK, IKZF5, UPB1, ADORA2A, SPECC1L, SLC4A10,
ADORA2A-AS1, SHF, PRKAB1, MIR1178, CLEC18A, CNPY1, EN2, INSIG1, PAXIP1-DT, PAXIP1-AS2, PAXIP1, LHX9, C1orf53, HTR5A-AS1, HTR5A, ATP6V1G3, TMEM208, FBXL9P, HSF4, NOL3, EXOC3L1, MATCAP1, FBXL8, ELMO3, MIR328,
B3GNT9, TRADD, E2F4, PHAF1, SHH, TPO, ABRAXAS2, MED13L, PLA2R1, MYT1L, CDH11, UTP4, SNTB2, MIR140, NOS1, TEX36-AS1, TEX36, FANK1, MIR181A1, MIR181B1, MNX1-AS1, MNX1, LOC285889, RNF32, RNF32-DT,
LINC00244, LMBR1, NOM1, WWP2, ZNF589, TXNL4B, DHX38, NQO1, NOB1, CUL1, HP, HPR, UBE3C, DNAJB6, LOC100506172, HCCAT5, ZFHX3, MAP1LC3B2, LINC00173, KDM2B, P2RX4, CAMKK2, HSPB8, LINC00934, MIR4498,
RAB35, BICDL1, CIT, MIR595, ACADSB, DEMA1, LOC339803, SANBR, PEX13, MIR153-2, LOC100506585, FCSK, HRK, RNFT2, DDX19A, ST3GAL2, LOC100506083, DDX19B, EXOSC6, AARS1, P2RX7, FHOD1, SLC9A5, PLEKHG4, MIR4432,
CLEC3A, C16orf86, ENKD1, GFOD2, DDX28, DPEP3, DPEP2, SLC12A4, CTRL, ZFP90, CDH3, LOC728743, REPIN1, RARRES2, ZNF775, LINC00996, LRRC61, ZBED10P, GIMAP4, GIMAP7, GIMAP8, ADAM12, GIMAP6, GIMAP1, TMEM176A,
TMEM176B, GIMAP5, GIMAP1-GIMAP5, CHTF8, HAS3, MIR3907, WDR86-AS1, AOC1, CRYGN, GBX1, WDR86, KCNH2, ABCB8, ASIC3, CDH1, ABCF2, CHPF2, MIR671, NUB1, FASTK, TMUB1, ASB10, SMARCD3, TANGO6, SPRING1,
CDK5, SLC4A2, ATG9B, NOS3, AGAP3, CIAO2B, CES3, CES4A, CES2, CDH16, CA7, PDP2, RRAD, VAT1L, CBFB, RBMS1, ITGB6, VPS4A, NIP7, COG8, TMED6, PDF, CYB5B, TERF2, TP53BP1,
UROS, FLJ37035, MMP21, LOC283038, RHEB, DHX32, MIR4484, BCCIP, MIR1538, NFAT5, ESYT2, MIR5707, NCAPG2, RPS10P7, THAP11, NUTF2, NRN1L, EDC4, CENPT, PSKH1, TSNAXIP1, PRKAG2-AS1, HNF1A, HNF1A-AS1, OASL,
C12orf43, PRKAG2, ACADS, RPLP0, GCN1, EZH2, PXN-AS1, PXN, PSMD7, XRCC2, KSR2, AGRP, RIPOR1, SRRM4, ZNF281, SLC7A6OS, PLA2G15, SLC7A6, SMPD3, NFATC3, ESRP2, PRMT7, NCKAP1L, DDX59, KIF14,
PDIA4, LINC00922, NEK7, AHSA2P, PUS10, KRABD3, ZNF467, SSPOP, HSD11B2, MAP1A, ACD, PARD6A, DUS2, CARMIL2, PSMB10, LCAT, CTCF, ZNF786, ZNF425, ZNF398, MIR5191, NAV1, MIR1231, TPPP3, KCTD19,
ZDHHC1, NAE1, ACTR3B, SMG1P7, TESC, FBXO21, SNORD111, SNORD111B, COG4, EDRF1, LINC00689, FARS2, LINC01003, FABP5P3, COX6A1, SIRT4, PLA2G1B, MSI1, MIR4799, GALNT11, RANBP10, LINC00920, CDH5, GALNTL5, BEAN1,
TK2, C7orf33, SPPL3, POP5, MIR4700, MLEC, UNC119B, CABP1, DUOX2, TAOK3, ZNF777, ZNF746, ZNF767P, CCNQP1, LINC00862, CSRP1, STAMBP, C2orf78, TPRKB, ACTG2, DGUOK, DUSP11, TET3, MTHFD2, BOLA3-DT,
MOB1A, BOLA3, LBX2, PCGF1, LBX2-AS1, TLX2, MRPL53, TTC31, WBP1, MOGS, CCDC142, DQX1, RTKN, WDR54, C2orf81, INO80B, INO80B-WBP1, HK2, SEMA4F, DOK1, GPR37L1, POLE4, M1AP, AUP1, HTRA2,
LOXL3, TNNT2, PHLDA3, LAD1, TNNI1, USP34, ZNF282, ZNF783, ZNF212, LOC155060, ATP6V0D1, MTSS2, VAC14-AS1, IL34, ELF3, VAC14, LMOD1, IPO9, TIMM17A, SHISA4, TSPAN19, LRRIQ1, TACR1, EGR4, LRRC36,
TERB1, GIMAP2, ATP6V0E2, ATP6V0E2-AS1, ZNF862, VIPR2, ARL8A, PTPN7, TMEM9, IGFN1, UBE2T, TRIAP1, PRMT9, CMTM3, CMTM2, CKLF-CMTM1, CKLF, CMTM1, MIR181A1HG, EIPR1, SLC6A15, RNF10, SRSF9, GATC, NRAV,
DYNLL1, PDCD1LG2, COQ5, RNPEP, NR5A2, MAML3, RAB11FIP5, DCTN1-AS1, DCTN1, SLC4A5, MIR5000, PTPRVP, CYB5R1, KDM5B, ADORA1, PCAT6, MYOG, ADIPOR1, BTG2-DT, BTG2, PPFIA4, CHIT1, CHI3L1, TMEM183A, CCT7,
NOTO, PRADC1, SMYD5, FBXO41, GGTLC2, POM121L1P, ZBED6, FMOD, OPTC, PRELP, SNORA77, LAX1, LINC00260, ATP2B4, DYNC1LI2, DCTD, ALMS1, IL2, ADAD1, SF3B3, CACNA1S, ASCL5, KIF21B, CISD2, UBE2D3,
SNRPE, ZC3H11A, ARHGAP10, MGAT4EP, LOC148709, RABIF, CMTM4, NAT8, PRAME, SNTG2, EVA1A, EMX1, SPR, PPP1R12B, PKP1, LRRTM1, ZNF280A, ZNF280B, LINC00628, REN, ETNK2, GOLT1A, KISS1, SOX13, ARHGAP15,
MDM4, PIK3C2B, PPP1R15B, REG3G, REG1B, LINC00303, LOC648691, KMT2C, ZEB2-AS1, SNAR-H, VPREB1, INAVA, GPR25, BDH2, SLC9B2, CAMSAP2, SLC9B1, NFKB1, DYNC2I1, CCDC60, MIR3680-2, MIR3680-1, SFXN5, LGR6, TACR3,
KLHL12, REG1A, ACTR3C, CENPE, MIR4264, DHRS7, PCNX4, PPM1A, DEGS1, GIMD1, AIMP1, BMS1P20, NVL, KYNU, ARHGEF38-IT1, PPA2, DKK2, CXXC4, MANBA, MYBPH, REG1CP, REG3A, TOP3B, TEX41, ZEB2,
TBCK, SLC39A8, GSTCD, LOC100506274, TET2, PAPSS1, GRASLND, ARHGEF38, CMPK2, INTS12, RSAD2, RNF144A, ERC2, GCFC2, DMP1, DSPP, CKMT1B, C2CD4A, HUWE1, POM121L8P, ERLEC1, CHAC2, HCN1, NAT8B, CD274,
PPM1F, NPNT, IBSP, MIR5705, SGMS2, C2CD4B, LINC00299, CTNNA2, PLGRKT, SEC24B-AS1, ID2, MIR3682, PSME4, GPR75, GPR75-ASB3, ASB3, MIR217, MIR216A, EFEMP1, RPS27A, MGC15885, MTIF2, PRORSD1P, CLHC1, QTMAN,
LINC00487, PPP4R3B, CFAP36, HSD17B13, LOC400940, SILC1, GLG1, MIR190A, SPARCL1, HSD17B11, NUDT9, LEF1-AS1, CYP2U1, HADH, VPS13C, SMARCAD1, CCDC85A, PDHA2, TEX9, HPGDS, MNS1, LACTB, RPS27L, CTRB2, PLEKHA6,
YPEL1, RTN4, STRC, KLHL8, LDHD, ZFP1, PNPT1, CFI, CASP6, PLA2G12A, MCUB, MIR216B, SEC24B, HSP90AB3P, MAPK1, GPRIN3, TIGD2, TLN2, SOX11, APH1B, LINC01249, CA12, GAR1, LRIT3, RRH,
EGF, LOC100133091, FA2H, MLKL, RFWD3, WDR59, MINDY2, RFX7, ATOH1, USP3-AS1, FBXL22, OSTC, ETNPPL, RPL34, RSPH14, GNAZ, BANK1, MIR130B, MIR301B, YDJC, PPIL2, CCDC116, SDF2L1, TSPYL6, HSP90AB4P,
LEF1, ZNRF1, RAB8B, TPM1, SLTM, CFDP1, KIDINS220, PKD2, ZNF280D, EXOC6B, ABCG2, SPP1, FAM81A, CTRB1, ALMS1P1, PIERCE2, ELOVL6, GCNT3, GTF2A2, BNIP2, COL25A1, BCAR1, RPL23AP32, RIC1, PDLIM5,
RPL34-DT, LY75, LY75-CD302, DAPK2, MEPE, MRPL19, PHF8, ALDH1A2, MIR2116, LDHAL6B, USP3, NEDD4, HERC5, PYURF, PIGY, HERC6, PPM1K, RNF111, DNAAF4, LOC145783, AQP9, PRSS55, FOXB1, CCNB2, EML6,
CIMIP6, CCPG1, C8orf74, UBE2L3, AFF1, MYO1E, MBOAT2, RP1L1, HIC2, TM2D1, HERC1, DNAAF4-CCPG1, ADAM10, FBXO11, SOX7, PYGO1, FAM13A-AS1, PRTG, DBT, NAP1L5, HERC3, BMPR1B, LOC100128531, CRYBB2, POLR2M,
LRPPRC, CALM2, MSH6, LINC01118, LINC01121, MCFD2, ELAVL2, TTC7A, LINC01119, MIR548AD, CHN1, TCF12, FBXW8, ICE2, MIR876, MIR553, RTCA, LOC100506422, LINC00926, MYZAP, GCOM1, SNCA-AS1, PLAA, LIPC, LHFPL7,
SNCA, CRYBB3, LOC728819, DYNC2LI1, ABCG5, PLEKHH2, STPG4, LRRC19, KCNK12, MIR559, EPCAM, TEK, BNC1, HDGFL3, SIX3, SIX2, PREPL, PPM1B, SLC3A1, TMEM191C, ATF2, TRAF1, MIR4768, LRRTM4, UNC5C,
DISC1, MIR873, KIAA1671, CGNL1, EQTN, ABCG8, SGSM1, REXO6P, IFT74, IRF4, SRBD1, CAMKMT, TMEM247, RHOQ, ATP6V1E2, CRIPT, PIGF, USP20, MSH2, TUSC1, PABPC1P2, TOP1P2, PIWIL3, NHS, MIR346,
FAM110C, PI4KAP2, C9orf72, IFNK, TSNAX-DISC1, SNRPD3, LRRC75B, RGR, GPR15LG, GHITM, LRIT2, LRIT1, FCRL4, EPAS1, SOCS5, CEP55, GRID1-AS1, AQP7, POM121L10P, BCRP3, GGT1, PRKCE, LINC00858, ASCC3, CDHR1,
RBP4, PDE6C, ANXA2, LGI1, ACVR2A, ORC4, CAAP1, MYOF, MOB3B, LINC01242, FFAR4, CATSPER2, FRA10AC1, NFX1, MMRN1, AQP3, SPTBN1, LINC00158, MIF, MIF-AS1, HYDIN, NOL6, PIPSL, C11orf91, CD59,
CHMP5, PLCE1-AS1, LHCGR, SLC2A11, NR3C2, CCSER2, GTF2A1L, DERL3, SUGT1P1, RIGI, CKMT1A, DNAJA1, SPINK4, BAG1, SLC35G1, TOPORS, TZMP1, B4GALT1, ANKRD18B, GRID2, LYPD6, APTX, FOXN2, PPP1R21, TMEM215,
ZNF70, VPREB3, C22orf15, APRG1, CHCHD10, KIAA1549L, SMU1, PLCE1, RHD, ARL5A, STON1, ACO1, IGLL5, SMARCB1, SLC25A38

Low copy number (678):
ASPHD2, IQUB, TNFAIP3, TRPS1, DNAAF11, CT55, CYBB, ADCY5, XK, HGD, RGS21, LRRC72, PVT1, LINC00856, SLC41A3, FAM86JP, MIR548I1, PPIF, PLAC9, TMEM254, MUC13, MBL1P, HPS4, SRRD, MIR548J,
TFIP11, PICK1, ALG1L1P, ROPN1B, SYS1-DBNDD2, DBNDD2, CCDC14, ROPN1, MIR5002, HSPBAP1, SLC49A4, LOC100129550, PARP14, DTX3L, CD86, FAM162A, KPNA1, WDR5B, PARP15, MIX23, GOLGB1, IQCB1, CSTA, MIR2355, UMPS,
PDIA5, MIR1204, ZNF148, MIR5092, CRYBB1, CRYBA4, SNX4, SEZ6L, N4BP1, GYG2, CCDC178, CARD8, HEG1, OSBPL11, DYDC1, DYDC2, MYLK-AS1, CD200R1L, GTPBP8, RMP64, CCDC80, CD200R1, SLC35A5, BTLA, SLC15A2,
SFTPA2, ILDR1, DRD3, ZNF80, QTRT2, CFAP44-AS1, KALRN, NECTIN3-AS1, ZBED2, C3orf52, TAGLN3, MIR567, GCSAM, SLC9C1, TMPRSS7, CD200, MIR4446, SPICE1, SIDT1, USF3, NAA50, ATP6V1A, MYLK3, VPS35, ORC6,
HDIP1, RALYL, RABL3, PARP9, EAF2, CASR, ARGFX, HCLS1, ITGB5, ZMIZ1-AS1, LINC01013, GARIN1A, KCP, ATP6V1F, LOC100130705, MIR183, MIR182, MIR96, MEST, RNA5SP244, CPA1, MIR335, MESTIT1, CEP41, UBE2H,
SMKR1, KLF14, IRF5, CCDC136, OPN1SW, CALU, TSGA13, CPA5, NRF1, COPG2, MIR29A, MIR29B1, BOC, SMO, TSPAN33, LOC407835, TNPO3, TPI1P2, ABCC11, SIAH1, LOC100507577, PRXL2A, ABCC12, C16orf78, CBLN1,
GPC5, LINC00857, TSPAN14, LOC642361, MIAT, STRIP2, CPA2, SSMEM1, KLHDC10, TMEM209, SH2D4B, LONP2, MIR4796, MIR568, TIGIT, NECTIN3, AHCYL2, CD96, PHLDB2, PLCXD2, ABHD10, GPT2, STXBP5L, MIR198, LRRC58,
NDUFB4, CFAP91, NR1I2, COX17, TEX55, B4GALT4, UPK1B, EPM2A, IMPDH1, RBM28, PRRT4, MGC27345, HILPDA, ZDHHC23, CCDC191, ANKRD26P1, MIR3155A, MIR3155B, FLNC, SLC12A8, SHCBP1, FAM228B, LANCL3, SFTPD, SEMA5A,
RBM17, LEP, SLC10A7, CYLD, FBXO30, SALL1, CPA4, ZC3HC1, ZPBP, ATP8B4, ZBTB20-AS1, FSCN3, GCC1, PAX4, ARF5, MIR129-1, MIR593, ZNF800, MIR592, LRRC4, SND1-IT1, TMEM254-AS1, POPDC2, GPR156, IGSF11-AS1,
SMR3A, MAT1A, MYLK, LOC100507557, NOD2, CNEP1R1, HEATR3, ADCY7, SNX20, BRD7, LINC00919, ATG3, LOC154872, GTF2E1, CFAP44, GRK3, GSK3B, LOC399715, POLQ, FSTL1, TMEM39A, POGLUT1, CD80, ADPRH, TIMMDC1,
IGSF11, SMR3B, BEND3P3, TPST2, ZCCHC24, LINC02911, GCNT7, FAM209A, FAM209B, RTF2, AURKA, CASS4, CSTF1, MIMS2, POT1, GRAMD1C, SND1, TFAP2C, SPO11, MTRNR2L3, PLA1A, RAP1GDS1, GRM1, TOX3, PLEKHG1,
RBM38, HACD2, GARIN1B, KLHL13, EPHA5, TENT4B, FRG2, MAP3K13, GPR37, IL2RA, MYLK2, TPX2, ARHGAP31, MIR3193, ID1, COX4I2, BCL2L1, HM13-AS1, CD300LB, RAE1, NOX4, LINC00028, MCTS2, DUSP15, HM13,
FOXS1, NKD1, HCK, MC3R, ZNF423, MIR4325, BMP7, REM1, DEFB124, DEFB123, COMMD7, FBXO40, CASC16, CCM2L, SEC22A, DEFB119, DEFB122, DEFB121, MYO18B, TM9SF4, POFUT1, TSPYL3, PLAGL2, XKR7, UTRN,
MAPRE1, LOC100288974, KLF7, SHPRH, PDRG1, TTLL9, TMPRSS4, DEFB118, PPFIA2, SEMA5B, DEFB116, CBLN4, BPIFB2, DEFB115, BPIFA4P, BPIFA2, BPIFB6, C20orf203, BPIFB3, BPIFA1, BPIFB1, MIR548O2, ROMO1, NFS1, ANXA11,
TMCC1, CHD9, RBM39, ACOT11, ASXL1, KIF3B, C20orf173, DNMT3B, LOC149950, RBM12, CCT3, GSDMC, CIMIP1, FAM13A, SNTA1, CDK5RAP1, ZNF341, PXMP4, SPAG4, CPNE1, ERGIC3, CEP250, GDF5, BPIFA3, SUN5,
SACK1C, BPIFB4, NORAD, CHMP4B, ZBP1, PPP4R1L, FRG1, ACTL10, E2F1, C20orf144, NECAB3, MMP24, EIF6, ZMIZ1, PTPRT, SCAND1, SFTPA1, EIF2S2, MIR4755, RALY, ASIP, AHCY, MIR4532, PMEPA1, PCK1,
MIR548G, CTCFL, UQCC1, MAP1LC3A, TP53INP2, MIR644A, DYNLRB1, PIGU, NCOA6, CBFA2T2, PHF20, SMIM35, MLLT10P1, NBEA, NOL4L, PROCR, EDEM2, TRPC4AP, HMGB3P1, ACSS2, MIR499B, MYH7B, GSS, MIR499A, CNBD2,
AAR2, EPB41L1, SUGCT, NPEPL1, STX16-NPEPL1, STX16, RAB22A, SALL4, ZFP64, ITCH, FRG1BP, APCDD1L, LOC389247, ING2, CFAP97, SUMO1P1, FER1L4, ZNF217, CLDN24, CLDN22, MIR3194, WWC2, LINC00226, DPM1, TRAPPC11,
KCNG1, RWDD4, MOCS3, MIR645, CDKN2AIP, VAPB, SPATA2, BCAS4, CEBPB, RIPOR3, PARD6B, TRERNA1, PEDS1-UBE2V1, UBE2V1, PEDS1, LRP2BP, ANKRD37, SLC25A4, PFDN4, CASP3, PHKB, HSP90AA4P, CRHR1, MYL9, RAB5IF,
RNF114, TGIF2-RAB5IF, SLA2, TGIF2, OSER1, LINC01093, SLED1, CFAP96, UFSP2, CCDC110, ADNP, FAM30A, ZFAS1, SNORD12B, SNORD12C, SNORD12, LOC728175, DSN1, SLC9A8, DHRS4L2, APCDD1L-DT, LOC731424, MIR3945, PDLIM3, ARFGEF2,
SNX25, CENPU, FGF19, LTO1, CCND1, ITFG1, ZNFX1, KCNB1, LRRC17, NDRG3, DDX27, ATP9A, JPH2, STOX2, DLGAP4, LINC00494, MYEOV, HELT, DOK5, CSE1L, CYP24A1, PRIMPOL, B4GALT5, L3MBTL1, SRSF6,
MYBL2, MTHFD1L, FGF4, MALT1, KCNK15, CCN5, KLKB1, MIR3646, TTPAL, MTCL2, FBXL13, FLJ38576, ARSH, CYP4V2, IFT52, GTSF1L, PTPN1, SNAI1, TOX2, CHL1, PREX1, LINC01260, FGF3, PKIG, SERINC3,
STAU1, LRRN3, TTI1, GDAP1L1, FITM2, TLR3, MTNR1A, R3HDML, NFATC2, CDC16, UPF3A, PTGIS, ARSD, ARSL, MRGPRF, LOC389906, LOC100287792, TLDC2, ZFP42, RIMS4, MIR1257, RPRD1B, NCOA3, LOC100131496, F11,
TGM2, BPI, PIK3CB, ACSL1, MROH8, MRGPRD, LINC01546, MXRA5, VSTM2L, LINC00489, SAMHD1, TPCN2, TRIML2, CEP70, MIR3616, GUSBP1, MIR548K, KIAA1755, MIR651, FADD, CRYBB2P1, TSHZ2, FAIM, CHAMP1, CD99P1,
LINC00102, CD99, LOC339975, ZMYND8, ZBTB20, RPN2, BLCAP, NNAT, GHRH, MANBAL, TP53RK, SLC2A10, MIR548AQ, PPFIA1, CTNNBL1, F11-AS1, IRF2, TRIML1, ADA, CTTN, WFDC12, WFDC5, KCNS1, STK4, YWHAB,
PI3, SEMG2, IGHMBP2, HNF4A, ZBED1, DHRSX, ADIG, SLPI, RBPJL, TP53TG5, SDC4, SYS1, PLSCR2, PLSCR4, SLC35H1, MKRN7P, ELMO2, OCSTAMP, ZNF663P, ZNF334, SLC12A5, CDH22, PLSCR5, CD40, NCOA5,
SRC, ZIC4, ZIC1, ANO1, SULF2, SNORA71E, SNORA71A, SNORA71C, SNORA71B, SNORA60, SNHG11, SNHG17, SNORA71D, RALGAPB, STK4-DT, PABPC1L, SEMG1, PPP2R3B, LINC00685, PLCXD1, GTPBP6, MRPL21, LBP, ASMT, AKAP17A,
MATN4, UBE2C, TNNC2
